PHOX2A (paired like homeobox 2A)
Homo sapiens, ChEA3 tissue library, upper GI

Content: genes co-expressed with the factor in samples of this tissue

Co-expressed genes (300):
STMN4, BEX1, SLC5A7, OLFM1, REEP1, PCSK1N, BEX5, UCHL1, GAP43, MAPT, ELAVL4, CPNE8, TAGLN3, GNG3, DSCAM, PRPH, CHRNA3, DPYSL3, JAKMIP1, ASTN1, STXBP1, TUBA1A, TSPAN7, FBLL1, CRMP1,
TMEM59L, DCX, CALM2, ALDOAP1, TUBB2B, DPYSL2, SEPTIN6, TUBB3, DPYSL5, TMSB10, DLGAP2, INA, BASP1, KIF5A, PCDHA13, MLLT11, ELAVL3, KIF3C, DUSP8, NCOA7, MAP6, ATCAY, BICD1, GRIA2, STMN2,
MAP2, SYT11, GNAO1, RAPGEF6, RP11-173M1.5, ANK2, PHOX2B, ENO2, ATP1A3, RAMP1, RAB6B, RP1-13D10.3, RP11-561N12.6, NICOL1, SEZ6L, CHGB, UBE2NL, RAB28P3, FXYD7, RAB28P2, RPL23AP73, SLC24A5, MTMR6, CHL1, CCDC188,
SLC6A5, RTN1, IPO8P1, CACNA1B, ZCCHC12, SCG5, GPR22, BEX2, L1CAM, LRFN2, VAT1L, PRORSD1P, TUBB2A, DLX2, PKIA, AKAP6, TIGD4, FIMP1, HNRNPA1P5, MAP1B, KCNQ5, ARHGDIG, RP11-745A24.1, SSBP3, FBXL16,
LYSMD1, RP13-650G11.1, CFAP20, JPT1, SCG3, FGF13, FSD1, TTC9B, CAMK2N1, CAMKV, HOXD3, KCNIP1, DLX6, PNOC, NCAM2, NNAT, NACAD, CLASP2, MAB21L1, FAIM2, MARCKSL1, SCN3A, ARG2, PTPRG, RPL37P3,
PNMA8B, C2orf80, CTNNA2, SOX4, FSTL5, RAB3A, SYT1, MFSD1P1, ATP6V1G2, CELF4, SRGAP3, CYFIP2, NRBF2, TLCD3B, CAMTA1, DUSP26, NACA3P, BMERB1, PCLO, CADM1, ZFHX2, NELL2, TRIM36, MAPRE3, AC241377.1,
RNF112, PIANP, ATE1OSP, CALM1, SRP14, DTD1, SCAMP5, PLXNA2, RAB39B, RGS11, NOL4L, RPL17P49, RP4-657E11.10, APC2, MYT1L, FBP1, SNAP91, SRRM3, RTN3, CORO2B, CCL25, DLX5, DCLK1, NDRG4, MAP1LC3A,
BSCL2, ASCL1, RP11-345K20.2, HSBP1, CHRNA7, BUB3, TSBP1, SLC22A17, PRIMA1, DYNC1I2, TAS2R12P, NBEA, VAMP2, HMX2, PTPN5, LONRF2, NWD2, CAMK2N2, CCDC112, TMC3, REEP2, CNTNAP4, CNTNAP2, MGAT4D, DOCK10,
PLPPR5, DLL3, SYN1, KLC1, SNRPCP10, SNRPCP11, SNX10, KB-1907C4.2, SULT4A1, CTD-2108O9.4, HPCAL4, APLP1, RP11-841C19.1, SC5D, MIF, AC009237.11, PHF21B, C6orf52, CPLX2, TCEAL5, KIF21A, PPIAP23, GRIA4, SNPH, RUNDC3B,
ATP6V0A1, ZNF735, LPCAT4, DNAJC12, TUBB3P1, FAM241B, LSAMP, BCLAF1P2, JPH4, STMN1, AF186192.5, NUP93, AC005300.5, SYT5, H2AZP4, CHRNB4, RP11-267J23.4, FTH1P23, GPR162, SCN3B, CDH13, GAL, GAGE12E, RPS12P24, SNAP25,
DCDC2C, SCG2, EPHA5, RP1-140J1.4, VSTM2L, HEATR5A, BEX4, TMSB10P1, MAGED4B, TMEM35A, TOX2, KIF1A, SGIP1, NSG1, FCHO1, RET, PLPPR2, SYT4, GABRB3, CRABP1, ETV7, HAND2, CTSF, CDK5R1, RP1-308E4.1,
PLPP7, PNMA2, CALY, RPL23AP38, TAC3, THPO, DNER, RNASEK-C17orf49, CCBE1, GAB2, RPL23AP75, CLDN14, NOL4, PAFAH1B3, NCAM1, ERC2, TAFA5, HNRNPA1P23, DOC2B, NECTIN3, GLT1D1, HS6ST3, ATP11A, H3-3A, FNBP1L
